positive regulation of phospholipase C-activating G protein-coupled receptor signaling pathway
Macaca mulatta, Gene Ontology annotations

Any process that activates or increases the frequency, rate or extent of phospholipase C-activating G protein-coupled receptor signaling pathway.

Identifier: GO:1900738
Synonyms: activation of G protein signaling, coupled to IP3 second messenger (phospholipase C activating); activation of G protein signalling, coupled to IP3 second messenger (phospholipase C activating); activation of G-protein coupled receptor signaling pathway coupled to IP3 second messenger; activation of G-protein signaling, coupled to IP3 second messenger (phospholipase C activating); activation of G-protein signalling, coupled to IP3 second messenger (phospholipase C activating); activation of PLC-activating GPCR signaling pathway
Parent terms: is a positive regulation of G protein-coupled receptor signaling pathway; is a regulation of phospholipase C-activating G protein-coupled receptor signaling pathway
Regulates: positively regulates phospholipase C-activating G protein-coupled receptor signaling pathway
Aspect: biological process
Evidence codes: IEA electronic annotation

Genes annotated directly: involved in, IEA (5):
- GRP (gastrin releasing peptide)
- PKD2 (polycystin 2, transient receptor potential cation channel)
- RGS2 (regulator of G protein signaling 2)
- F2 (coagulation factor II, thrombin)
- PRKD1 (protein kinase D1)
